# Grik2

Organism: Mus musculus
Source: miEAA, miRTarBase mature

microRNAs (2):
mmu-let-7b-5p, mmu-miR-425-5p
